Gene list: TG(20:1(11Z)/18:1(11Z)/22:5(7Z,10Z,13Z,16Z,19Z))
Species: Homo sapiens
Database: Harmonizome dataset HMDB Metabolites of Enzymes
Link: http://www.hmdb.ca/metabolites/HMDB50487
Set type: metabolite
Association: protein-metabolite associations by manual literature curation
Measurement: association by literature curation

Genes (34):
- LIPE (lipase E, hormone sensitive type)
- LIPC (lipase C, hepatic type)
- CPT1B (carnitine palmitoyltransferase 1B)
- DGAT1 (diacylglycerol O-acyltransferase 1)
- DGAT2 (diacylglycerol O-acyltransferase 2)
- MOGAT1 (monoacylglycerol O-acyltransferase 1)
- PNLIP (pancreatic lipase)
- APOC3 (apolipoprotein C3)
- PNPLA4 (patatin like domain 4, phospholipase and triacylglycerol lipase)
- LIPG (lipase G, endothelial type)
- MTTP (microsomal triglyceride transfer protein)
- MGLL (monoglyceride lipase)
- APOE (apolipoprotein E)
- CPT1A (carnitine palmitoyltransferase 1A)
- PLB1 (phospholipase B1)
- CPT2 (carnitine palmitoyltransferase 2)
- LPL (lipoprotein lipase)
- CES1 (carboxylesterase 1)
- CD36 (CD36 molecule (CD36 blood group))
- CETP (cholesteryl ester transfer protein)
- APOA5 (apolipoprotein A5)
- CEL (carboxyl ester lipase)
- MOGAT3 (monoacylglycerol O-acyltransferase 3)
- PNLIPRP1 (pancreatic lipase related protein 1)
- APOA1 (apolipoprotein A1)
- APOB (apolipoprotein B)
- LIPF (lipase F, gastric type)
- PNPLA3 (patatin like domain 3, 1-acylglycerol-3-phosphate O-acyltransferase)
- LIPA (lipase A, lysosomal acid type)
- PNLIPRP2 (pancreatic lipase related protein 2 (gene/pseudogene))
- SLC27A1 (solute carrier family 27 member 1)
- MOGAT2 (monoacylglycerol O-acyltransferase 2)
- APOA4 (apolipoprotein A4)
- P4HB (prolyl 4-hydroxylase subunit beta)
